Organism: Saccharomyces cerevisiae S288C
Source: Alliance of Genome Resources disease annotations
Evidence codes: IEA electronic annotation

Associated genes (1):
- YHP1 (Yhp1p): implicated via orthology, IEA based on PROP1 (Hsa)

Further genes annotated to more specific terms (20):
PHO8, NUP84, GYP8, HOP2, RSM23, VPS75, RAD26, FOX2, GCY1, YPR1, ECM16, NAM2, RPO31, CDC15, GCD11, YJR096W, GRE3, CUL3, NTE1, HTS1

Disease: hypogonadism
A gonadal disease that is characterized by diminished functional activity of the gonads.
Identifier: DOID:1924
Synonyms: hypergonadotropic hypogonadism
Parent terms: is a gonadal disease
Child terms with annotated genes: Warburg micro syndrome (1); hypomyelinating leukodystrophy 7 (1); MEHMO syndrome (1); syndromic X-linked intellectual disability Cabezas type (1); hypogonadotropic hypogonadism (1); Boucher-Neuhauser syndrome (1); De Sanctis-Cacchione syndrome (1); gonadal dysgenesis (14)
